Organism: Homo sapiens
Source: Human Phenotype Ontology gene annotations

Genes with this phenotype in their diseases (30):
- ABCC6 (ATP binding cassette subfamily C member 6): arterial calcification, generalized, of infancy, 2 (OMIM:614473, 1/2)
- ACTC1 (actin alpha cardiac muscle 1): Atrial septal defect, ostium secundum type (ORPHA:99103, frequent)
- AGR2 (anterior gradient 2, protein disulphide isomerase family member): respiratory infections, recurrent, and failure to thrive with or without diarrhea (OMIM:620233, 1/13)
- ALPK3 (alpha kinase 3): cardiomyopathy, familial hypertrophic 27 (OMIM:618052, 1/1)
- BANF1 (barrier to autointegration nuclear assembly factor 1): Nestor-Guillermo progeria syndrome (OMIM:614008, 1/2)
- CITED2 (Cbp/p300 interacting transactivator with ED-rich tail 2): Atrial septal defect, ostium secundum type (ORPHA:99103, frequent)
- EMD (emerin): dilated cardiomyopathy 3C (OMIM:301163, 4/4)
- FLNA (filamin A): FLNA-related X-linked myxomatous valvular dysplasia (ORPHA:555877, very rare)
- FLNC (filamin C): Familial isolated restrictive cardiomyopathy (ORPHA:75249, frequent); hypertrophic cardiomyopathy 26 (OMIM:617047, 2/8)
- GATA4 (GATA binding protein 4): Atrial septal defect, ostium secundum type (ORPHA:99103, frequent)
- GATA6 (GATA binding protein 6): Atrial septal defect, ostium secundum type (ORPHA:99103, frequent)
- HYAL2 (hyaluronidase 2): Muggenthaler-Chowdhury-Chioza syndrome (OMIM:621063, 1/1)
- KIF20A (kinesin family member 20A): Familial isolated restrictive cardiomyopathy (ORPHA:75249, frequent)
- MCM10 (minichromosome maintenance 10 replication initiation factor): immunodeficiency 80 with or without congenital cardiomyopathy (OMIM:619313, 3/3)
- MPDZ (multiple PDZ domain crumbs cell polarity complex component): hydrocephalus, nonsyndromic, autosomal recessive 2 (OMIM:615219, 1/4)
- MYBPC3 (myosin binding protein C3): hypertrophic cardiomyopathy 4 (OMIM:115197, 1/2)
- MYH6 (myosin heavy chain 6): Atrial septal defect, ostium secundum type (ORPHA:99103, frequent)
- MYL2 (myosin light chain 2): myopathy, myofibrillar, 12, infantile-onset, with cardiomyopathy (OMIM:619424, 1/1)
- MYPN (myopalladin): Familial isolated restrictive cardiomyopathy (ORPHA:75249, frequent)
- NEXN (nexilin F-actin binding protein): autosomal recessive dilated cardiomyopathy 2M (OMIM:621261, 1/1)
- NKX2-5 (NK2 homeobox 5): Atrial septal defect, ostium secundum type (ORPHA:99103, frequent)
- NOTCH1 (notch receptor 1): Adams-Oliver syndrome 5 (OMIM:616028)
- PPP1R13L (protein phosphatase 1 regulatory subunit 13 like): arrhythmogenic cardiomyopathy with variable ectodermal abnormalities (OMIM:620519, 1/6)
- RPL3L (ribosomal protein L3 like): cardiomyopathy, dilated, 2D (OMIM:619371, 1/6)
- SOX17 (SRY-box transcription factor 17): primary pulmonary hypertension 7 (OMIM:621248, 3/5)
- TBX20 (T-box transcription factor 20): Atrial septal defect, ostium secundum type (ORPHA:99103, frequent)
- TBX5 (T-box transcription factor 5): Holt-Oram syndrome (OMIM:142900, 4/4)
- TLL1 (tolloid like 1): Atrial septal defect, ostium secundum type (ORPHA:99103, frequent); Atrial septal defect, ostium primum type (ORPHA:99106, occasional)
- TNNI3 (troponin I3, cardiac type): Familial isolated restrictive cardiomyopathy (ORPHA:75249, frequent)
- TNNT2 (troponin T2, cardiac type): cardiomyopathy, familial restrictive, 3 (OMIM:612422, 1/1); Familial isolated restrictive cardiomyopathy (ORPHA:75249, frequent)

Phenotype: Right atrial enlargement
Increase in size of the right atrium.
Identifier: HP:0030718
Synonyms: Dilated right atrium; Enlarged heart right atrium; Right atrial dilatation
Parent terms: is a Abnormal right atrium morphology
